Gene list: hsa-miR-519c-5p
Species: Homo sapiens
Database: Harmonizome dataset TargetScan Predicted Conserved microRNA Targets
Link: http://www.targetscan.org/cgi-bin/targetscan/vert_70/targetscan.cgi?mirg=hsa-miR-519c-5p
Set type: microRNA
Association: target gene-microRNA associations predicted using conserved miRNA seed sequences
Measurement: association by computational motif search

Genes (234):
CCDC91 ADGRB3 DMRT3 CLK4 HOXB9 CCDC141 CYLD EWSR1 TAB1 ZSWIM6 SLC13A3 FLT3 MAP2K4 HOXB3 HMGN1 GNA12 PHF21A CIB4 MFAP5 SLC25A33 KCTD14 RB1CC1 CBX4 PRKAR1A ZNRD2
OSBPL6 ARL2BP RBM41 KCNV2 NR3C1 MBLAC2 ZFYVE1 USP8 SHB HMGB3 CALM1 TNFRSF19 OCIAD1 GTF3C2 PTDSS1 CBX8 EMC8 ECM2 MIPOL1 IL13RA1 PELI2 BEND4 NPL SLC33A1 KCNIP2
HNRNPC HSP90AA1 DNAJC21 ANTXR1 HIPK1 SLMAP WDR4 TBC1D8B PIRT GPAT4 SLC17A7 SLC1A2 JPH4 GIPC3 SEMA3E BTRC GLRA4 TBR1 EGLN3 SGCB SS18 ZNF322 SORCS1 IMPACT PRMT2
ST6GAL2 BRINP3 PCYT1B NRIP3 ARID4A MFRP FMO2 DIRAS1 CREBRF CS GRIK3 INSM2 CCND1 BCL6B KCNH1 KLF15 CELF2 NMT2 UST ENY2 PTPRN H3-3B BRPF3 TEAD1 ZC3H7B
SH3GLB1 ZFP36L1 SMU1 TENM4 RAB9A TJAP1 DIRAS2 ZCCHC2 SMAD2 FICD SULF1 ZNF654 KMT2A PRRC2C RORA FBXL7 LRRC2 CR1 ATP1B3 SMC1A CELF1 PPP2R1A UGDH DDX21 BPTF
SP3 SPATA6 RBM14 PAK4 TULP4 PAFAH1B1 TERF2IP NDFIP1 NANOS1 COL5A2 LRP11 SLAIN2 AFF1 CCNL2 MEF2D ZKSCAN5 KCNQ3 C1QTNF6 AKAP12 NAP1L4 ADARB1 UBE2QL1 GRM5 MSRB3 SYT12
PNMA8A CDH8 TBL1X ST8SIA1 CCNK SOX5 DDIT4 GRSF1 APPBP2 PTGER3 CHGA UNC13C PIK3AP1 LSMEM2 SMAD4 METTL4 SSTR2 ZNF275 EIF5A2 IFT140 MYO6 RANBP17 WTAP LSM8 KCNJ14
NMNAT2 PTGS1 TET3 VAT1L PIK3CD LRRC19 CACNA1C UNC5C MARCHF5 CYBRD1 TXLNG KLF12 BCL11A GATAD1 ARNT2 ZNF48 TOMM40L ZNF518B NFE2L1 KBTBD11 COL19A1 USP47 AK4 SLC9A8 TFDP2
BCL2L2 RUNX1T1 CCDC50 SNX1 INO80D ZNHIT6 SLC31A1 TRMT9B LPP ZKSCAN2 HIPK2 AGPS STRN DCAF10 RD3 ZXDC SIK2 HIF3A CREB1 ACVR1C SHANK2 ZC3H12B IL21R KPNA1 DUSP4
NPTX1 PRELP ARHGEF37 AQP2 ZNF704 MLEC KSR2 SMCR8 SAR1B
